Gene set: cobaltous chloride
Species: Homo sapiens
Database: Harmonizome dataset CTD Gene-Chemical Interactions
Link: http://ctdbase.org/detail.go?type=chem&acc=C018021
Set type: chemical
Association: gene-chemical associations by manual literature curation
Measurement: association by literature curation

Genes (207):
NEK8, HSP90B1, ADM, ATF1, MAPK8, HMOX1, LEP, FBXO32, CCND1, TP73, PRKCG, SLC2A1, CS, XBP1, PXDN, HIPK2, PLD2, ITGA2, VEGFA, AKT1, MDM2, ITPA, PRKCD, TJP1, IGFBP7,
ADORA1, TNF, SP1, RELA, ESR1, AGTR1, PRKCB, PRKAA1, HIF3A, MAPK3, C3, CHI3L1, PPARGC1A, FGF21, CCN2, CD44, IL4, MSTN, PTEN, GAP43, NOS1, BCAS2, SERPINH1, NSFL1C, VCAM1,
S100A1, ENO2, EPAS1, CXCL2, APEX1, CHUK, AHR, BAX, EFEMP1, SSBP1, PLBD2, PGR, ERAP1, FSTL1, RNF7, CXCL8, IL5, LDHB, NFE2L1, PRKCE, OCLN, MAPK1, KDM3A, CD83, NFKBIA,
CA9, SERPINA1, IGFBP1, IL6, CCL2, STAT3, IFNG, TESMIN, METAP2, COX4I1, CRH, BNIP3L, CASP8, CD86, FBLN1, BNIP3, NR1I3, CFB, VCAN, NCF2, EGLN1, TUFT1, NUDT5, IGFBP3, TP53,
TH, CASP3, LAMA4, MAN2C1, MCL1, MB, CYBA, SRC, MAP2, EPOR, CYP3A4, COX5A, HSPA1A, MAP2K1, CHEK1, PCSK9, IL2, P2RX2, IL1A, CYP2A6, KDM4A, HIF1A, TXNDC5, NCF1, IL10,
CPA4, CLU, TP63, DDIT3, NOS3, CASP1, COL18A1, TFRC, UCHL3, COPE, CYP1A1, CTF1, ADIPOQ, TUBB3, NES, CCKBR, MYC, DIO2, SORL1, ICAM1, RPS6KB1, CGB3, GRN, MAPK9, PTGES,
TIMP2, CBS, BCL2, CST3, GRPEL1, ANG, EPO, APLN, EIF1AX, MTOR, SPP1, INS, CRIM1, G6PD, SIRT1, HDAC1, CDKN1A, NOS2, NOX1, NDRG1, IL1B, FBN2, SLC8A1, BECN1, PARP1,
ADORA3, CREB1, XDH, DDAH2, PLD1, IGF1, TGFBI, VIM, PML, ARNT, PRKCA, TGFB1, TF, RARA, MT1A, CSF1, ITGA5, BGN, PRDX6, LAMA5, DDIT4, SUGT1, SNCA, ATRN, PCMT1,
AIFM1, EGLN2, HSPA5, NOX4, SEC13, SELP, PTGS2
